GO term: coated vesicle membrane
Species: Xenopus tropicalis
Database: Gene Ontology annotations
Description: The lipid bilayer surrounding a coated vesicle.
Identifier: GO:0030662
Parent terms: is a cytoplasmic vesicle membrane; is a bounding membrane of organelle; part of coated vesicle
Child terms with annotated genes: ER to Golgi transport vesicle membrane (26); vesicle coat (48); COPI-coated vesicle membrane (14); clathrin-coated vesicle membrane (39)
Aspect: cellular component
Evidence codes: IEA electronic annotation

Genes annotated directly (1):
- tepsin (TEPSIN, adaptor related protein complex 4 accessory protein): located in, IEA

Further genes annotated to more specific terms (78):
- adcy8 (adenylate cyclase 8 (brain))
- aftph (aftiphilin)
- ap1b1 (adaptor related protein complex 1 subunit beta 1)
- ap1g1 (adaptor related protein complex 1 subunit gamma 1)
- ap1g2 (adaptor related protein complex 1 subunit gamma 2)
- ap1m1 (adaptor related protein complex 1 subunit mu 1)
- ap1m2 (adaptor related protein complex 1 subunit mu 2)
- ap1s1 (adaptor related protein complex 1 subunit sigma 1)
- ap1s2 (adaptor related protein complex 1 subunit sigma 2)
- ap1s3 (adaptor related protein complex 1 subunit sigma 3)
- ap2a1 (adaptor related protein complex 2 subunit alpha 1)
- ap2a2 (adaptor related protein complex 2 subunit alpha 2)
- ap2b1 (adaptor related protein complex 2 subunit beta 1)
- ap2m1 (adaptor related protein complex 2 subunit mu 1)
- ap2s1 (adaptor related protein complex 2 subunit sigma 1)
- ap3b1 (adaptor related protein complex 3 subunit beta 1)
- ap3b2 (adaptor related protein complex 3 subunit beta 2)
- arcn1 (archain 1)
- atp6ap2 (ATPase, H+ transporting, lysosomal accessory protein 2)
- atp6v0a1 (ATPase, H+ transporting, lysosomal V0 subunit a1)
- atp6v0b (ATPase, H+ transporting, lysosomal 21kDa, V0 subunit b)
- atp6v0c (ATPase, H+ transporting, lysosomal 16kDa, V0 subunit c)
- atp6v1b2 (ATPase, H+ transporting, lysosomal 56/58kDa, V1 subunit B2)
- atp6v1d (ATPase, H+ transporting, lysosomal 34kDa, V1 subunit D)
- atp6v1h (ATPase, H+ transporting, lysosomal 50/57kDa, V1 subunit H)
- clint1 (clathrin interactor 1)
- clta (clathrin light chain A)
- cltb (clathrin, light chain B)
- cltc (clathrin, heavy chain (Hc))
- cltcl1 (clathrin heavy chain like 1)
- copa (COPI coat complex subunit alpha)
- copb1 (COPI coat complex subunit beta 1)
- copb2 (COPI coat complex subunit beta 2)
- cope (COPI coat complex subunit epsilon)
- copg1 (COPI coat complex subunit gamma 1)
- copg2 (COPI coat complex subunit gamma 2)
- copz1 (COPI coat complex subunit zeta 1)
- copz2 (COPI coat complex subunit zeta 2)
- dbnl (drebrin like)
- dipk2a (divergent protein kinase domain 2A)
- epn2 (epsin2)
- epn3 (epsin 3)
- gosr2 (golgi SNAP receptor complex member 2)
- kdelr1 (KDEL endoplasmic reticulum protein retention receptor 1)
- kdelr2 (KDEL endoplasmic reticulum protein retention receptor 2)
- kdelr3 (KDEL endoplasmic reticulum protein retention receptor 3)
- LOC100491292 (circularly permutated Ras protein 1)
- necap1 (NECAP endocytosis associated 1)
- necap2 (NECAP endocytosis associated 2)
- pdcd6 (programmed cell death 6)
- pef1 (penta-EF-hand domain containing 1)
- rassf10 (Ras association (RalGDS/AF-6) domain family (N-terminal) member 10)
- reep6 (receptor accessory protein 6)
- sar1a (secretion associated, Ras related GTPase 1A)
- sar1b (secretion associated, Ras related GTPase 1B)
- scap (SREBF chaperone)
- sec13 (SEC13 homolog, nuclear pore and COPII coat complex component)
- sec16b (SEC16 homolog B, endoplasmic reticulum export factor)
- sec22b (SEC22 homolog B, vesicle trafficking protein)
- sec23a (Sec23 homolog A, COPII coat complex component)
- sec23b (Sec23 homolog B, COPII coat complex component)
- sec24a (SEC24 homolog A, COPII coat complex component)
- sec24b (SEC24 homolog B, COPII coat complex component)
- sec24c (SEC24 homolog C, COPII coat complex component)
- sec24d (SEC24 homolog D, COPII coat complex component)
- sec31a (SEC31 homolog A, COPII coat complex component)
- sec31b (SEC31 homolog B, COPII coat complex component)
- slc18a3 (solute carrier family 18 (vesicular acetylcholine transporter), member 3)
- slc30a5 (solute carrier family 30 (zinc transporter), member 5)
- srebf1 (sterol regulatory element binding transcription factor 1)
- srebf2 (sterol regulatory element binding transcription factor 2)
- ston1 (stonin 1)
- synrg (synergin, gamma)
- tmed7 (transmembrane p24 trafficking protein 7)
- uso1 (USO1 vesicle transport factor)
- vma21 (VMA21, vacuolar ATPase assembly factor)
- vti1a (vesicle transport through interaction with t-SNAREs 1A)
- vti1b (vesicle transport through interaction with t-SNAREs 1B)
